Gene set: OTSSP167
Species: Homo sapiens
Database: Harmonizome dataset LINCS KinomeScan Kinase Inhibitor Targets
Set type: small molecule
Association: kinase-small molecule associations by percent inhibition of kinase by small molecule
Measurement: chemical bioactivity

Genes (150):
AURKB, SRC, BMPR1B, RET, PLK1, COQ8A, EPHA8, ULK3, CSNK2A2, STK36, RIPK4, ULK2, EPHB1, ABL2, TAOK3, CSNK1E, GRK1, CDKL3, CDK7, TAOK2, ITK, PI4KB, HIPK2, EPHA1, STK26,
PTK2, DYRK2, NUAK2, MAP4K2, DCLK3, MAP3K6, LCK, CILK1, HIPK1, TAOK1, LYN, NTRK3, NTRK1, TGFBR2, MAP3K11, CDK11B, EPHA7, ACVR1, BLK, BMPR2, SIK3, HIPK3, HCK, FGR, CSNK2A1,
CDKL5, CDK14, CDK15, MAP3K5, MUSK, CSNK1A1L, YES1, EPHA5, FES, AKT2, CDC42BPG, CDK8, ERBB3, FER, SIK1, EPHA6, TNK2, CDK3, TXK, EPHB4, MAPK7, MAPK15, SLK, MINK1, NTRK2,
MAP3K3, EPHA2, MERTK, CDK5, PIM2, CDK11A, PLK2, IKBKB, FYN, MKNK2, STK24, AAK1, ANKK1, PAK5, FRK, NUAK1, DDR1, BMX, PIK3C2B, CDK18, EPHB6, CDK2, CSNK1G3, SYK, IRAK1,
CAMK2G, PIK3C2G, CIT, GRK7, LATS2, TLK2, BMP2K, CLK4, SRMS, CAMKK2, MAPKAPK2, AKT1, TNK1, ULK1, MAP3K20, MYLK, CDKL2, PTK2B, MAP3K9, DCLK1, LATS1, FGFR1, TBK1, TNIK, TEK,
MARK3, LTK, PIK3CA, MAP4K1, MELK, GSK3B, DYRK1B, HUNK, CDC42BPB, ALK, EPHB3, MYLK4, DMPK, MYLK2, CDK9, BTK, FLT3, HIPK4, TEC, INSR, CSNK1D, STK17A, TNNI3K, STK35, PDPK1
